Central visual impairment
Homo sapiens, Enrichr library DisGeNET

Set type: genes associated with a disease
Resource: https://www.disgenet.org

Genes (51):
- ACP6 (acid phosphatase 6, lysophosphatidic)
- AHDC1 (AT-hook DNA binding motif containing 1)
- AMPD2 (adenosine monophosphate deaminase 2)
- ARHGDIA (Rho GDP dissociation inhibitor alpha)
- ASNS (asparagine synthetase (glutamine-hydrolyzing))
- CACNA1D (calcium voltage-gated channel subunit alpha1 D)
- CERT1 (ceramide transporter 1)
- DIAPH1 (diaphanous related formin 1)
- DOCK7 (dedicator of cytokinesis 7)
- DPM1 (dolichyl-phosphate mannosyltransferase subunit 1, catalytic)
- EMC1 (ER membrane protein complex subunit 1)
- GABRB1 (gamma-aminobutyric acid type A receptor subunit beta1)
- GRIN2D (glutamate ionotropic receptor NMDA type subunit 2D)
- KAT6A (lysine acetyltransferase 6A)
- KIF5A (kinesin family member 5A)
- MT-CO1 (mitochondrially encoded cytochrome c oxidase I)
- MT-CO2 (mitochondrially encoded cytochrome c oxidase II)
- MT-CO3 (mitochondrially encoded cytochrome c oxidase III)
- MT-CYB (mitochondrially encoded cytochrome b)
- MT-ND1 (mitochondrially encoded NADH dehydrogenase 1)
- MT-ND5 (mitochondrially encoded NADH dehydrogenase 5)
- MT-ND6 (mitochondrially encoded NADH dehydrogenase 6)
- MT-TC (mitochondrially encoded tRNA cysteine)
- MT-TF (mitochondrially encoded tRNA phenylalanine)
- MT-TK (mitochondrially encoded tRNA lysine)
- MT-TL1 (mitochondrially encoded tRNA leucine 1 (UUA/G))
- MT-TQ (mitochondrially encoded tRNA glutamine)
- MT-TS1 (mitochondrially encoded tRNA serine 1 (UCN))
- MT-TS2 (mitochondrially encoded tRNA serine 2 (AGU/C))
- MT-TV (mitochondrially encoded tRNA valine)
- MT-TW (mitochondrially encoded tRNA tryptophan)
- NADK2 (NAD kinase 2, mitochondrial)
- NAGA (alpha-N-acetylgalactosaminidase)
- NARS2 (asparaginyl-tRNA synthetase 2, mitochondrial)
- NGLY1 (N-glycanase 1)
- NR2F1 (nuclear receptor subfamily 2 group F member 1)
- PDSS2 (decaprenyl diphosphate synthase subunit 2)
- PGAP1 (post-GPI attachment to proteins inositol deacylase 1)
- PIGA (phosphatidylinositol glycan anchor biosynthesis class A)
- POGZ (pogo transposable element derived with ZNF domain)
- POLG (DNA polymerase gamma, catalytic subunit)
- RAB18 (RAB18, member RAS oncogene family)
- RAB3GAP1 (RAB3 GTPase activating protein catalytic subunit 1)
- RAB3GAP2 (RAB3 GTPase activating non-catalytic protein subunit 2)
- SCN1A (sodium voltage-gated channel alpha subunit 1)
- SON (SON DNA and RNA binding protein)
- ST3GAL5 (ST3 beta-galactoside alpha-2,3-sialyltransferase 5)
- TBC1D20 (TBC1 domain family member 20)
- TIMM8A (translocase of inner mitochondrial membrane 8A)
- VPS11 (VPS11 core subunit of CORVET and HOPS complexes)
- ZFP30 (ZFP30 zinc finger protein)
